monooxygenase activity
Canis lupus familiaris, Gene Ontology annotations

Catalysis of the incorporation of one atom of molecular oxygen (O2) into the substrate and the reduction of the other atom of O2 to water.

Identifier: GO:0004497
Parent terms: is a oxidoreductase activity
Child terms with annotated genes: arachidonate monooxygenase activity (11); steroid hydroxylase activity (21); retinoic acid 4-hydroxylase activity (2); 3-demethoxyubiquinol 3-hydroxylase activity (1); oxidoreductase activity, acting on paired donors, with incorporation or reduction of molecular oxygen, NAD(P)H as one donor, and incorporation of one atom of oxygen (23); oxidoreductase activity, acting on paired donors, with incorporation or reduction of molecular oxygen, reduced flavin or flavoprotein as one donor, and incorporation of one atom of oxygen (44); oxidoreductase activity, acting on paired donors, with incorporation or reduction of molecular oxygen, reduced iron-sulfur protein as one donor, and incorporation of one atom of oxygen (4); oxidoreductase activity, acting on paired donors, with incorporation or reduction of molecular oxygen, reduced pteridine as one donor, and incorporation of one atom of oxygen (6); oxidoreductase activity, acting on paired donors, with incorporation or reduction of molecular oxygen, reduced ascorbate as one donor, and incorporation of one atom of oxygen (4); oxidoreductase activity, acting on paired donors, with incorporation or reduction of molecular oxygen, another compound as one donor, and incorporation of one atom of oxygen (8); deoxyhypusine monooxygenase activity (1); inositol oxygenase activity (1); all-trans retinoic acid 18-hydroxylase activity (1); secalciferol 1-monooxygenase activity (1); linoleic acid epoxygenase activity (1)
Aspect: molecular function
Evidence codes: IBA biological aspect of ancestor; IEA electronic annotation; ISS sequence or structural similarity

Genes annotated directly (5):
- CYP3A12 (cytochrome P-450 3A12): enables, IEA; ISS
- FOXRED2 (FAD dependent oxidoreductase domain containing 2): enables, IBA; IEA
- CYP26B1 (cytochrome P450 family 26 subfamily B member 1): enables, IEA; IBA
- CYP26A1 (cytochrome P450 family 26 subfamily A member 1): enables, IEA; IBA
- CYP26C1 (cytochrome P450, family 26, subfamily C, polypeptide 1): enables, IEA; IBA

Genes annotated directly: enables, IEA (66):
- CYP2A7 (cytochrome P450, family 2, subfamily A, polypeptide 7)
- MOXD2 (monooxygenase DBH like 2)
- A0A8I3PP56
- FMO1 (flavin containing dimethylaniline monoxygenase 1)
- CYP4A11 (cytochrome P450, family 4, subfamily A, polypeptide 11)
- CYP1A2 (cytochrome P450 family 1 subfamily A member 2)
- CYP21A2 (cytochrome P450c21)
- CYP8B1 (cytochrome P450 family 8 subfamily B member 1)
- LOC119868939 (cytochrome P450 3A12-like)
- PAM (peptidylglycine alpha-amidating monooxygenase)
- JMJD7 (jumonji domain containing 7)
- CYP11B1 (cytochrome P450 family 11 subfamily B member 1)
- CYP2U1 (cytochrome P450 family 2 subfamily U member 1)
- PTGIS (prostaglandin I2 synthase)
- CYP2C41 (cytochrome P450 2C41)
- CYP27C1 (cytochrome P450 family 27 subfamily C member 1)
- PAH (phenylalanine hydroxylase)
- CYP46A1 (cytochrome P450 family 46 subfamily A member 1)
- CYP4X1 (cytochrome P450 family 4 subfamily X member 1)
- CYP7A1 (cytochrome P450 family 7 subfamily A member 1)
- LOC610105 (cytochrome P450 2K6-like)
- CYP7B1 (cytochrome P450 family 7 subfamily B member 1)
- CYP1A1 (cytochrome P450 family 1 subfamily A member 1)
- A0A8I3S2G2
- LOC476453 (cytochrome P450 2F2-like)
- LOC119863926 (cytochrome P450 4F3)
- CYP27A1 (cytochrome P450 family 27 subfamily A member 1)
- CYP4F22 (cytochrome P450 family 4 subfamily F member 22)
- CYP2C18 (cytochrome P450 2C21)
- CYP19A1 (cytochrome P450 family 19 subfamily A member 1)
- LOC484492 (cytochrome P450 2G1)
- CYP2B6 (cytochrome P450 2B11)
- FMO4 (flavin containing dimethylaniline monoxygenase 4)
- CYP27B1 (cytochrome P450 family 27 subfamily B member 1)
- COQ7 (coenzyme Q7, hydroxylase)
- COQ6 (coenzyme Q6, monooxygenase)
- LOC119875773 (cytochrome P450 3A12-like)
- CYP17A1 (cytochrome P450 family 17 subfamily A member 1)
- CYP24A1 (cytochrome P450 family 24 subfamily A member 1)
- CYP2D15 (cytochrome P450 2D)
- CYP2E1 (cytochrome P450 family 2 subfamily E member 1)
- TPH2 (tryptophan hydroxylase 2)
- DBH (dopamine beta-hydroxylase)
- CYP4A37 (cytochrome P450 4A37)
- CYP2A13 (cytochrome P450 family 2 subfamily A polypeptide 13)
- TPH1 (tryptophan hydroxylase 1)
- LOC119865014 (vitamin D 25-hydroxylase)
- CYP2J2 (cytochrome P450 family 2 subfamily J member 2)
- CYP2S1 (cytochrome P450 family 2 subfamily S member 1)
- CYP2F1 (cytochrome P450 family 2 subfamily F member 1)
- LOC100688697 (cytochrome P450 2C23-like)
- MOXD1 (monooxygenase DBH like 1)
- MICAL1 (microtubule associated monooxygenase, calponin and LIM domain containing 1)
- CYP4V2 (cytochrome P450 family 4 subfamily V member 2)
- CYP20A1 (cytochrome P450 family 20 subfamily A member 1)
- CYP11A1 (cytochrome P450 family 11 subfamily A member 1)
- CYP1B1 (cytochrome P450 family 1 subfamily B member 1)
- FMO2 (flavin containing dimethylaniline monoxygenase 2)
- CYP39A1 (cytochrome P450 family 39 subfamily A member 1)
- CYP2D6
- LOC119876349 (cytochrome P450 3A12-like)
- CYP2W1 (cytochrome P450 family 2 subfamily W member 1)
- TH (tyrosine hydroxylase)
- CYP4B1 (cytochrome P450 family 4 subfamily B member 1)
- TBXAS1 (thromboxane A synthase 1)
- CYP51A1 (cytochrome P450 family 51 subfamily A member 1)

Further genes annotated to more specific terms (27):
- A0A8I3PBT3
- NOS2 (nitric oxide synthase 2)
- CMAH (cytidine monophospho-N-acetylneuraminic acid hydroxylase)
- MICAL3 (microtubule associated monooxygenase, calponin and LIM domain containing 3)
- NOS1 (nitric oxide synthase 1)
- MIOX (myo-inositol oxygenase)
- LOC490346 (putative dimethylaniline monooxygenase [N-oxide-forming] 6)
- FMO5 (flavin containing dimethylaniline monoxygenase 5)
- SQLE (squalene epoxidase)
- HMOX1 (heme oxygenase 1)
- LOC478994 (flavin-containing monooxygenase 5-like)
- HMOX2 (heme oxygenase 2)
- AGMO (alkylglycerol monooxygenase)
- LOC102153215 (methylsterol monooxygenase 1-like)
- A0A8I3Q042
- DOHH (deoxyhypusine hydroxylase)
- KMO (kynurenine 3-monooxygenase)
- FMO3 (flavin containing dimethylaniline monoxygenase 3)
- TYRP1 (tyrosinase related protein 1)
- AKR1C3 (aldo-keto reductase family 1, member C3 (3-alpha hydroxysteroid dehydrogenase, type II))
- FA2H (fatty acid 2-hydroxylase)
- NOS3 (nitric oxide synthase 3)
- LOC119874618 (aldo-keto reductase family 1 member D1)
- LOC102154725 (methylsterol monooxygenase 1-like)
- TYR (tyrosinase)
- MICAL2 (microtubule associated monooxygenase, calponin and LIM domain containing 2)
- PCBD1 (pterin-4 alpha-carbinolamine dehydratase 1)
